Organism: Mus musculus
Source: Enrichr library MGI Mammalian Phenotype Level 4 2024
Set type: genes associated with a phenotype
Resource: http://www.informatics.jax.org/

Genes (97):
Adgrv1 Aldh2 Ankrd11 Apmap Atp1a3 Atp8a2 Atp8b1 AU040320 B9d1 Bace1 Baiap2l2 C1qc C1qtnf1 Calcoco1 Cdh23 Cdin1 Chrnb3 Cib2 Cldn4 Cldn9 Clic6 Clrn1 CMAHP Ctsa Cyb5d1
Dnase1l2 Dock4 Elmod1 Enpp1 Eps8l2 Fgf11 Fgf20 Fgf7 Fmr1 Fshr Fyn Glra1 Gpr15 Gramd1c Grxcr1 Ikzf2 Irf4 Itch Kcne1 Kcnh5 Lat Lats2 Lmod3 Marveld2 Myh1
Myo6 Nedd4l Npas3 Nptn Ntsr1 Ofcc1 Otogl Palm3 Patj Plp1 Prkcsh Rab11fip3 Rtn4 Shank3 Slc12a6 Slc17a8 Slc44a2 Smg6 Sp4 Spred1 Sprr1a Strbp Sun1 Tardbp Tbl1xr1
Tex2 Timp2 Tiprl Tmem116 Tmem51 Tmtc4 Tomm40 Tox Tpo Tprn Usp53 Ust Vdr Vopp1 Wdr45 Wdr81 Xylb Ylpm1 Ypel3 Zfp280d Zfp422 ZNF174

Gene set: Abnormal Startle Reflex MP:0001486
